# Insulin Signalling

Organism: Rattus norvegicus
Source: PathWhiz, Enrichment Map gene sets
Note: members projected from human orthologs

Genes (19):
- Akt1 (AKT serine/threonine kinase 1)
- Foxo1 (forkhead box O1)
- Grb2 (growth factor receptor bound protein 2)
- Hras (HRas proto-oncogene, GTPase)
- Ins2 (insulin 2)
- Insr (insulin receptor)
- Irs1 (insulin receptor substrate 1)
- Irs2 (insulin receptor substrate 2)
- Map2k1 (mitogen activated protein kinase kinase 1)
- Map2k2 (mitogen activated protein kinase kinase 2)
- Mapk1 (mitogen activated protein kinase 1)
- Mapk8 (mitogen-activated protein kinase 8)
- Pdpk1 (3-phosphoinositide dependent protein kinase-1)
- Pik3cg (phosphatidylinositol-4,5-bisphosphate 3-kinase, catalytic subunit gamma)
- Pik3r6 (phosphoinositide-3-kinase, regulatory subunit 6)
- Raf1 (Raf-1 proto-oncogene, serine/threonine kinase)
- Shc1 (SHC adaptor protein 1)
- Slc2a4 (solute carrier family 2 member 4)
- Sos1 (SOS Ras/Rac guanine nucleotide exchange factor 1)

Identifier: PW000454
